microRNA set: NONHSAG005278
Species: Homo sapiens
Database: miEAA, NPInter mature

microRNAs (8):
- hsa-miR-103a-2-5p
- hsa-miR-15b-5p
- hsa-miR-16-1-3p
- hsa-miR-195-3p
- hsa-miR-382-5p
- hsa-miR-424-5p
- hsa-miR-497-3p
- hsa-miR-503-3p
